Organism: Homo sapiens
Source: Probes & Drugs

Targets (18):
- ACOX1 (acyl-CoA oxidase 1): inhibitor; biochemical pActivity 7.47
- CDC7 (cell division cycle 7): inhibitor; biochemical pActivity 5.72
- FN3KRP (fructosamine 3 kinase related protein): inhibitor; biochemical pActivity 7.16
- GSK3A (glycogen synthase kinase 3 alpha): inhibitor; biochemical pActivity 6.33
- GSK3B (glycogen synthase kinase 3 beta): inhibitor; biochemical pActivity 6.3
- NQO2 (N-ribosyldihydronicotinamide:quinone dehydrogenase 2): inhibitor; biochemical pActivity 6.02
- PDXK (pyridoxal kinase): inhibitor; biochemical pActivity 7.22
- PRKAA2 (protein kinase AMP-activated catalytic subunit alpha 2): inhibitor; biochemical pActivity 5.84
- PRKACA (protein kinase cAMP-activated catalytic subunit alpha): biochemical pActivity 4.67
- PRKCA (protein kinase C alpha): biochemical pActivity 6.55
- PRKCB (protein kinase C beta): biochemical pActivity 6.55
- PRKCD (protein kinase C delta): biochemical pActivity 6.55
- PRKCE (protein kinase C epsilon): biochemical pActivity 6.55
- PRKCG (protein kinase C gamma): biochemical pActivity 6.55
- PRKCH (protein kinase C eta): biochemical pActivity 6.55
- PRKCQ (protein kinase C theta): biochemical pActivity 6.55
- PRKCZ (protein kinase C zeta): biochemical pActivity 6.55
- TBK1 (TANK binding kinase 1): biochemical pActivity 6.33

Compound: RO0318053-000
